# GOCC_SPECTRIN_ASSOCIATED_CYTOSKELETON

Organism: Mus musculus
Source: MSigDB 2026.2.Mm, GO cellular component

spectrin-associated cytoskeleton

Members (8):
Ank1, Ank3, Dmtn, Rhbg, Spta1, Sptb, Sptbn2, Sptbn4

Exact source: GO:0014731
